Organism: Homo sapiens
Source: ENCORI (starBase), predicted sites supported by Argonaute CLIP-seq

Targets (1198):
AAR2, ABCA2, ABCC1, ABCC5, ABHD2, ABL2, AC007192.1, AC010323.1, AC022384.1, AC023055.1, AC048338.1, AC055839.2, AC069544.1, AC084337.2, AC120057.2, AC137834.1, ACO1, ACOT7, ACTN4, ACVR1B, ADA2, ADAM22, ADAMTS19, ADAMTS9, ADAMTSL1,
ADARB1, ADCY6, ADGRG1, ADGRL1, AFAP1, AFF4, AGAP1, AGAP3, AGFG1, AGO1, AGO2, AHCYL1, AICDA, AK4, AKAP10, AKR1C2, AL031708.1, AL121758.1, AL136295.1, AL136295.4, AL139011.2, AL139300.1, AL441992.2, ALCAM, ALDH9A1,
AMER1, AMMECR1, ANAPC13, ANKFY1, ANKH, ANKRD17, ANKRD34A, ANKRD52, ANTXR1, ANXA2, AP000944.5, AP001931.2, AP002990.1, APBB1, APH1A, APP, AR, ARCN1, ARF1, ARF3, ARF4, ARFGEF1, ARHGAP1, ARHGAP32, ARHGAP5,
ARID1A, ARID3B, ARK2C, ARK2N, ARL1, ARL5A, ARPC4, ARPP21, ASAP1, ASIC1, ASPHD1, ASXL1, ASXL2, ATF6, ATF7, ATG13, ATP2A2, ATP2B4, ATP2C1, ATP5F1B, ATP6AP1, ATP6V0E1, ATP6V1B2, ATP8B1, ATRX,
ATXN1L, ATXN2, ATXN2L, ATXN7L3, BACE1, BACH1, BAP1, BARX2, BASP1, BAZ2A, BAZ2B, BCAM, BCL2L11, BCL2L2, BCL6B, BCORL1, BDKRB2, BICD1, BICRAL, BLOC1S6, BMPR2, BNC2, BRCA1, BRPF3, BSN,
BTBD7, BTBD9, BTF3L4, BTG2, C19orf47, C1D, C1orf216, C22orf39, C2CD2L, C2orf68, CACNG4, CACNG7, CALCOCO1, CALM3, CAMK1, CAMK2A, CAMK2D, CAMK2N1, CAMK4, CAMTA2, CANT1, CAPZB, CARD10, CARD19, CARHSP1,
CASC3, CASP2, CBFA2T3, CBX5, CBX6, CCDC174, CCDC86, CCDC97, CCDC9B, CCN2, CCND2, CCNL1, CCNL2, CCNYL1, CCR7, CCSER2, CD164, CD44, CD46, CDC14B, CDC37, CDC42, CDC42BPA, CDC42EP2, CDC42EP3,
CDK12, CDK2, CDK5R1, CDK6, CEBPB, CEBPZOS, CELF1, CELSR2, CEMIP, CENPO, CENPX, CGN, CHIC2, CHM, CHMP7, CIITA, CKAP5, CLCN5, CLCN6, CLDN11, CLIC4, CLOCK, CLSTN1, CMTM7, CNIH2,
CNNM3, CNNM4, CNOT12, CNOT6L, CNOT7, CNOT9, CNPY3, CNTN2, COL1A1, COL6A1, COP1, COPS7B, CPEB2, CPEB4, CPS1, CPSF2, CPT1A, CRAMP1, CREB3L2, CREB5, CRLF3, CRTAP, CSDC2, CSNK1D, CSNK1G1,
CSNK1G3, CSRNP2, CSRP1, CSTB, CTDNEP1, CTDSP2, CTNND1, CTNND2, CTNS, CUX1, CXCL10, CXCL8, CXCR4, CXXC5, CYB561, CYB561D1, CYFIP2, CYP26B1, CYREN, DAB2, DAB2IP, DBF4B, DCAF7, DCBLD2, DDI2,
DEDD, DENND2C, DERL1, DIPK2B, DIRAS1, DLC1, DLG2, DNAAF10, DNAAF9, DNAJB4, DNAJB6, DNAJC13, DNAJC18, DNM1, DNMT1, DOCK5, DOT1L, DPAGT1, DPF2, DPYSL3, DST, DSTYK, DUSP4, DUSP7, DVL3,
DYNLL2, DYRK1B, EAF1, EDC4, EDEM1, EEF1G, EFNA1, EFNA5, EFNB1, EIF1, EIF2AK1, EIF4B, EIF4E2, EIF4EBP2, EIF4G1, EIF5A, EIF5AL1, EIF5B, ELAPOR1, ELK1, ELOVL2, ELP5, EMC10, EMP3, ENAH,
ENC1, ENPP5, ENSA, ENTPD1, ENTPD5, EPAS1, EPB41, EPB41L1, EPB41L4A, EPG5, EPHB2, EPPK1, EPS15L1, ERBB3, ERC1, ERCC3, ERCC6, ESAM, ESRP2, EXD2, EXTL3, EYA3, F5, FAIM2, FAM168A,
FAM217B, FAM222B, FAM234A, FAM234B, FAM53B, FAR1, FAT3, FBXL20, FBXO21, FBXO32, FGFR1, FGR, FHIP2B, FIGN, FITM2, FJX1, FKTN, FLOT2, FMNL2, FMNL3, FNDC3B, FOXN3, FOXO3, FOXP4, FOXRED2,
FRK, FRY, FSCN2, FTO, FURIN, FZD3, FZD4, FZD5, G3BP1, G6PC3, GAA, GABARAP, GABPB2, GABRA2, GABRE, GALNT17, GAN, GANAB, GARNL3, GAS7, GATAD2B, GBA2, GCNT2, GCOM1, GFOD1,
GGA3, GINS1, GIT1, GLUD1, GNA11, GNA13, GNAO1, GNE, GNG12, GNG4, GNPDA1, GOLGA1, GOLGA3, GOLGA7, GOSR1, GPAT4, GPR137, GPR37L1, GPX3, GRAMD2B, GRIA1, GRIN2D, GRWD1, GSK3B, GSTA4,
GTF2A1, GTF3C4, H6PD, HADHA, HAPSTR1, HDGF, HDLBP, HERC1, HEY2, HHIP, HIC2, HIPK2, HIRA, HMBOX1, HMGA2, HNF4A, HNRNPA0, HNRNPUL1, HNRNPUL2, HOOK3, HOXA13, HOXB4, HOXB6, HOXC10, HP1BP3,
HS2ST1, HSDL1, HSF4, HSP90AA1, HSPG2, HSPH1, HTD2, HUWE1, ID3, IER5, IFFO2, IFI16, IGF1R, IGF2, IGF2BP1, IGF2BP2, IGF2R, IGFBP4, IGFBP5, IKZF4, IL18BP, ILK, ILRUN, INO80D, INPP5K,
INSIG1, INSR, INTS5, IP6K1, IPO4, IQCJ-SCHIP1, IQGAP1, IQSEC2, IRF4, IRS2, ISY1, ITGB5, ITM2C, ITPRIP, IVNS1ABP, JADE2, JAGN1, JOSD1, KANK2, KAT6A, KAT7, KAZN, KCNAB2, KCNC1, KCNC4,
KCTD15, KDELR1, KDM2A, KDM3B, KDM5C, KDM6B, KHDC4, KHNYN, KIF1B, KIF3B, KIRREL1, KLC1, KLC2, KLF2, KLF3, KLF7, KLHL21, KLHL3, KMT2A, KMT2D, KPNA6, KREMEN1, KRT80, KSR2, LAMTOR1,
LARP1, LASP1, LCOR, LDAH, LDLR, LDLRAD3, LGALS8, LIF, LIFR, LIG3, LIMD1, LIX1L, LLGL2, LMBR1, LMBR1L, LMTK2, LNPEP, LPCAT3, LPP, LRATD1, LRP10, LRP12, LRRC8B, LSS, LTBP2,
LUC7L3, LUZP1, LYN, LZTFL1, MALL, MAN1A2, MAP1A, MAP1B, MAP2, MAP3K20, MAP4K4, MAPK1IP1L, MAPKAPK2, MAPRE1, MARCHF6, MARCHF8, MAST4, MAT2A, MAU2, MEAK7, MECP2, MED1, MEF2D, METAP1, METTL9,
MEX3A, MGRN1, MICAL3, MIEF1, MKRN1, MLEC, MLLT11, MLLT6, MLXIP, MNT, MOB3A, MOB3B, MOCS2, MORC4, MPPED2, MPZL1, MPZL2, MRE11, MRPL34, MRPL48, MRPL49, MRPS21, MRTFA, MRTFB, MS4A1,
MSI1, MSI2, MSX2, MTCL2, MTMR4, MTPN, MTRR, MXD1, MYADM, MYLK, MYO18A, MYSM1, N4BP1, NAA10, NAA25, NAA40, NACC1, NAGA, NAV1, NCAPH, NCBP2, NCBP3, NCOA2, NCOA3, NDUFA10,
NDUFA7, NEB, NEK6, NEMP1, NEURL1B, NFATC2IP, NFATC3, NFIC, NFIX, NHLRC2, NHSL1, NHSL3, NIBAN1, NIPAL2, NKX3-1, NLGN2, NOL12, NOL4L, NOTCH2, NOVA2, NPNT, NPTN, NPTX1, NR2F6, NR6A1,
NRP1, NSD1, NSD2, NUDT16, NUP50, NUP85, NXF1, NYNRIN, OAS3, OLA1, ONECUT2, ONECUT3, OPCML, ORAI1, OS9, OSBP2, OTUD3, OTUD4, PABIR2, PABPC4L, PAK2, PAK6, PALM2AKAP2, PAM, PARP9,
PATL1, PATZ1, PAX9, PBX1, PCBP2, PCBP4, PCDH1, PCDH10, PCDH18, PCDHA1, PCDHA10, PCDHA11, PCDHA12, PCDHA13, PCDHA2, PCDHA3, PCDHA4, PCDHA5, PCDHA6, PCDHA7, PCDHA8, PCDHA9, PCDHAC1, PCDHAC2, PCDHGA1,
PCDHGA10, PCDHGA11, PCDHGA12, PCDHGA2, PCDHGA3, PCDHGA4, PCDHGA5, PCDHGA6, PCDHGA7, PCDHGA8, PCDHGA9, PCDHGB1, PCDHGB2, PCDHGB3, PCDHGB4, PCDHGB5, PCDHGB6, PCDHGB7, PCDHGC3, PCDHGC4, PCDHGC5, PCGF2, PCK2, PCLO, PCNX1,
PCYT2, PDCD6IP, PDE1C, PDE3A, PDIK1L, PDPR, PDXK, PEDS1-UBE2V1, PEG3, PELP1, PEX19, PFKFB3, PFN1, PGAP4, PHC1, PHC2, PHC3, PHF12, PHF21A, PHGDH, PHYHIP, PHYKPL, PIAS3, PIK3C2B, PIK3CB,
PIK3R2, PIM1, PIP4K2B, PIP4K2C, PIP5K1A, PITPNA, PITPNC1, PJA2, PKM, PKMYT1, PKP4, PLAGL2, PLBD2, PLCB1, PLEC, PLEKHB1, PLEKHG1, PLEKHG2, PLEKHO2, PLPP3, PLPP6, PLS3, PLXNA1, PLXNA2, PMF1,
PNMA2, POGK, POGZ, POLDIP3, POLE3, POLK, POLR2A, POLR2C, POLR2M, POMT2, POPDC1, POPDC2, POU2F1, POU2F2, POU3F3, PPARA, PPM1A, PPM1F, PPM1L, PPP1R13L, PPP1R3B, PPP2R1B, PPP2R5D, PPP4R3A, PPP6C,
PPP6R1, PRELID3B, PREPL, PRKAB2, PRKACA, PRKAR2A, PRKAR2B, PRKD2, PRMT6, PROSER3, PROX1, PRR13, PRR14L, PRRX1, PSD3, PSKH1, PSMC5, PSMD11, PSMD13, PSMD9, PSME1, PSME3, PSME4, PSMF1, PTEN,
PTGR3, PTK2B, PTMS, PTP4A2, PTPA, PTPN11, PTPN13, PTPRA, PTPRE, PTPRG, PVR, QKI, R3HDM2, RAB11FIP1, RAB11FIP5, RAB14, RAB1B, RAB30, RAB33B, RAB35, RAB3B, RAB3D, RAB40C, RAB6A, RAB7A,
RAE1, RALB, RALGAPA2, RALGAPB, RALGPS2, RAMAC, RANBP10, RAPGEF1, RAPH1, RARA, RASSF8, RBBP4, RBBP5, RBFOX2, RBM12B, RBM14, RBM15B, RBM20, RBM23, RBM33, RBM47, RBM5, RBMS1, RBP4, RBPMS,
RCAN2, REEP1, REG1A, RELA, RERE, RGS16, RGS7BP, RHOA, RHOT1, RHOU, RICTOR, RIMOC1, RIMS4, RLIM, RMDN3, RNF144A, RNF169, RNF20, RNF213, RNF220, RNF26, RNMT, ROBO4, ROCK2, RPP14,
RPRD1A, RPS23, RREB1, RRP1B, RSBN1, RSF1, RSU1, RTL6, RTN3, RTN4RL2, RUFY2, RUNX1T1, RUSC1, S100A1, SACK1G, SALL2, SAMD4B, SAMD9L, SARNP, SCAF8, SCAMP2, SCAMP5, SCARB1, SCD, SCHIP1,
SCLT1, SCN3B, SCRN1, SDC3, SDF2, SEL1L, SELENOF, SELENON, SEMA3D, SENP5, SEPHS2, SEPTIN8, SERPINE1, SERPING1, SESN2, SESN3, SET, SETBP1, SETD1B, SETD5, SETD7, SF1, SGMS1, SH2B1, SH3BP5L,
SH3PXD2B, SHC1, SHROOM3, SIK1, SIK3, SIMC1, SIN3A, SIPA1L1, SIPA1L3, SIRPA, SIX1, SLAIN2, SLC16A2, SLC22A23, SLC25A28, SLC25A37, SLC25A40, SLC25A44, SLC26A2, SLC29A1, SLC30A7, SLC36A1, SLC38A1, SLC39A14, SLC41A1,
SLC46A1, SLC48A1, SLC4A10, SLC67A2, SLC6A11, SLC6A6, SLC6A8, SLC6A9, SLC7A1, SLC7A11, SLC9A6, SLCO5A1, SLIT2, SLMAP, SMAD3, SMARCC2, SMCHD1, SMG5, SMG7, SMOC1, SMU1, SNRPC, SNTB2, SNX12, SNX19,
SNX27, SNX30, SOCS3, SORL1, SORT1, SOX12, SOX13, SOX6, SP4, SP9, SPATA2, SPATS2, SPEN, SPIN3, SPIRE1, SPOUT1, SPTAN1, SPTBN1, SREBF2, SRF, SRGAP1, SRI, SRXN1, SSBP2, SSH2,
SSR1, ST3GAL1, ST6GAL1, STAM2, STARD4, STAT1, STAU1, STIM1, STK40, STMN1, STRADA, STRN, STX3, STX6, STXBP4, SUFU, SUGP2, SUMF1, SUMF2, SUN2, SUOX, SUPT6H, SV2A, SYNGR3, SYNJ1,
SYNPO, SYP, SYPL1, TAF5L, TAF8, TANC2, TATDN2, TBC1D13, TBC1D16, TBC1D2B, TBC1D5, TBL1X, TBR1, TBX3, TCAF1, TCF12, TCN2, TCP1, TEAD1, TFDP1, TGFBI, TGFBRAP1, TGIF2, THUMPD1, THY1,
TIMM10B, TIPE1, TJP1, TLE3, TLNRD1, TM9SF1, TM9SF4, TMBIM6, TMED4, TMED5, TMEM106B, TMEM127, TMEM164, TMEM167A, TMEM185B, TMEM214, TMEM250, TMEM50A, TMEM98, TMOD3, TMT1B, TNFSF12, TNKS2, TNPO3, TNRC6A,
TNRC6B, TNS1, TOM1L2, TOX3, TP53, TP53I11, TPM3, TRAF3, TRAK2, TRAM2, TRAPPC1, TRAPPC10, TRAPPC13, TRIM14, TRIM35, TRIM44, TRIM5, TSC22D1, TSC22D4, TSHZ1, TSPAN14, TSPAN9, TSPYL2, TSR1, TTBK2,
TTC28, TTC5, TTYH2, TTYH3, TUB, TUBGCP3, TULP4, TXLNG, U2AF2, UAP1L1, UBE2D4, UBE2H, UBE2QL1, UBE2V1, UBIAD1, UBN1, UBP1, UBQLN4, UBR4, UBXN7, UGDH, UHMK1, UNG, URM1, USB1,
USF3, USP2, USP22, USP3, USP36, USP6NL, VAMP2, VANGL1, VANGL2, VAT1, VAT1L, VCF1, VDR, VEGFA, VEPH1, VEZF1, VGLL3, VPS13D, VPS33A, VPS37B, VPS39, VPS4A, WASF3, WDR7, WDTC1,
WNK1, WNK2, WSB2, XPO4, XPO6, XYLB, YWHAG, YWHAQ, YWHAZ, Z83844.1, ZBED4, ZBED6, ZBTB18, ZBTB34, ZBTB38, ZBTB39, ZBTB5, ZBTB7A, ZC3H11A, ZC3HAV1, ZCCHC14, ZCCHC3, ZDHHC18, ZDHHC9, ZMIZ1,
ZNF2, ZNF236, ZNF24, ZNF37A, ZNF384, ZNF385A, ZNF395, ZNF444, ZNF516, ZNF561, ZNF589, ZNF605, ZNF618, ZNF620, ZNF652, ZNF687, ZNF703, ZNF704, ZNF706, ZNF776, ZNF831, ZNFX1, ZXDB

microRNA: hsa-miR-4306
